Organism: Drosophila melanogaster
Source: FlyEnrichr library GO Biological Process 2018
Set type: genes annotated to a Gene Ontology biological process

Genes (17):
Inx7 CenG1A CrebB CASK meng wnd dnc amn Nmdar1 Rgk1 CanA1 MICU1 MCU rut Fmr1 Nmdar2 Inx6

Set: medium-term memory (GO:0072375)
